MHC class I protein complex
Mus musculus, miEAA, miRPathDB GO Cellular component mature

microRNAs (13):
- mmu-miR-486a-5p
- mmu-miR-3074-1-3p
- mmu-miR-328-3p
- mmu-miR-673-3p
- mmu-miR-486b-5p
- mmu-miR-1960
- mmu-miR-3058-5p
- mmu-miR-331-3p
- mmu-miR-409-3p
- mmu-miR-1968-5p
- mmu-miR-291a-5p
- mmu-miR-291b-5p
- mmu-miR-335-5p
